# TERF2 (telomeric repeat binding factor 2)

Organism: Homo sapiens
Source: ChEA3 tissue library, other lower GI
Content: genes co-expressed with the factor in samples of this tissue

Co-expressed genes (300):
VSNL1, LACRT, CTD-2571E19.3, RP11-72I18.1, RPL7P61, CH17-39B16.5, PIF1, SUMO2P20, RP11-216M21.8, CTD-2535L24.2, EBPL, RCN1P1, RP11-648O15.1, DDX50P1, CNBD2, RPL36AP53, RPL31P2, RP11-322E11.1, OR7E62P, TMEM114, ANP32BP3, OSTCP6, UNC93B3, AL354828.1, ZNF766,
ECD, ZNF157, HSPE1P8, ANXA2P3, COPS7B, WDR31, LETM1, ZNF652P1, OTOG, PPFIA1, NDUFAF4P1, CCDC27, CA14, CGAS, RP5-966M1.4, ATP5F1AP2, RP11-229P13.2, SLC25A17, NHLH2, CREG2, TRIM16L, GNPTG, RIMKLA, DNLZ, FUT1,
PLEKHH3, PRXL2C, RPL7L1P9, MGC2752, CRX, CHMP4BP1, SAMD11P1, MED15P9, PMFBP1, MTFMT, OR7D2, CTB-47B8.1, AC005229.7, NMT2, CD151, SEMA4F, RP11-573D15.1, GALNT17, ELAVL1, ZSWIM1, MPIG6B, NUDT19, NSRP1, TTLL7, ZNF506,
TMEM213, SFI1, PIDD1, ABCA13, LGALS1, RP11-829H16.2, SLC51A, RPL7AP14, RILPL1, AC110926.4, C15orf40, SFSWAP, MRPS26, TSPAN31, MRI1, RTF1, CATSPERG, OR10H1, DACH2, IFT122, RND1, ZKSCAN3, KCTD9P6, PCDHGB8P, PEX26,
ETF1P2, AC018738.2, DDX46, MPLKIP, RGS12, HOMER3, SNX29P2, NMNAT1, METAP2, CAMK1, AC004129.9, AC012454.4, FIP1L1, SPC24, CA5A, RPL32P3, AP000275.65, MRPS21, RP11-25H11.1, FTH1P21, ORAI2, ZRSR2, SPATS2, ZNF283, ANKRD11,
RNF170, BRD3, AAMDC, RPL21P122, FBXL18, DHODH, ZDHHC24, ASB18, DDX51, VPS4A, ZACN, FAM193A, PXMP4, RMND5B, KIF22, CINP, ZC3H8, NUGGC, RP11-579D7.8, RP11-220D10.1, ERICH1, ELAVL2, GPX8, POLR2J3, TRAPPC5,
MRNIP, SEC11A, ZNF556, TCEAL9, MZT2A, DPH1, RP11-23E10.4, TSLIG3C, TMA16, FSCN3, KCNJ11, GLB1L, HARS1, GATD1, NDUFS6, CCDC34, RANBP1, BNIP3P28, RP1-228P16.7, RP11-468E2.4, SLC27A1, HMGXB4, FKRP, ZBTB8A, USP4,
DYNC1I2, HOXA5, CRELD1, HTR5A, ATG10, MPHOSPH8, FEM1A, NRDE2, C17orf75, RFX1, SLC36A2, TMA7, ORC6, EIF5B, DISP2, TSPAN16, KLF14, U2AF1, RPL35P2, RP11-566K19.12, POLR1C, RPS2, RP11-452N17.1, SLC9A7P1, S1PR2,
DDX27, TYRO3, ELFN1, TUBGCP2, WBP4, RP11-270M14.1, ZC3H13, SRRM1, EIF2S2, PDAP1, UBXN2A, KLK14, SNX22, PSMD4, GADD45GIP1, ABCF1, CTB-63M22.1, FRG1, OR4F13P, CCDC150, MSRB2, AC016739.2, CMB9-22P13.1, NFIC, KNOP1,
RPS27L, RAD9A, EMX2, PET100, ZKSCAN5, RPL3P4, ACTG1P23, SPOUT1, PHYHD1, PDCD5, RASSF9, ANAPC16, RPS18P9, KCNK6, MRPS17P1, SLC5A2, COMMD4, AP1M1, TBC1D3I, VPS35L, MTND4P30, ISYNA1, STUB1, CETN2, MZT2B,
RP11-124D2.7, ATP5IF1, RPS28, BRD4, FOXL2, ZNF791, TBCA, SLC26A8, CACNA1A, SYTL1, RP11-167N4.5, RASGRP3, RPS6P20, GGCX, COX6C, TP53, SNF8, METRN, AC004893.10, NSUN5P2, EIF3CL, MPG, TAF8, CWF19L2, TCF25,
RAB13, NASP, PDCD11, TMEM91, BORCS8, RPL36, COG8, RPL29P7, HNRNPM, DNAJC7, POLR1G, AHI1, NDUFV3, TRIP6, RPL23AP24, SERF2, QTGAL, MBD3, NQO2, ZNF3, ZNF90, SYF2, KCNMB1, CCDC127, FRG1HP
